Organism: Homo sapiens
Source: ChEA3 tissue library, adipose
Content: genes co-expressed with the factor in samples of this tissue

Co-expressed genes (300):
ZNF280A, PHLDA1, SH2D5, CAMK1G, PLAU, NRG1, CKAP2L, MMP10, TFPI2, RP11-404P21.8, CXCL1, IL1B, IL1A, CSF2, SERPINA9, NKAIN1, MMP1, FGF19, ZIC2, MMP3, CXCL3, PMAIP1, SERPINB4, EREG, CSF3,
GDNF, WTAPP1, PLEK2, LCE3D, ITGA2, CDC25A, CXCL5, MELK, CDC6, LIF, CXCL6, HMGA2, TAGLN3, CHRNA9, PTGS2, FOSL1, SKA3, CDCP1, ARSI, IL11, GPR68, AURKA, KIF23, SERPINB8, IL24,
LRRC15, CDCA5, TRIP13, SCG5, SPDL1, UCN2, SERPINB2, KPNA2, ZWILCH, KIF18A, HAS2, PTTG1, TMEM132A, SMS, SLC35F2, IL6, WDHD1, WNT7B, EVA1A, IL12A, LRRC17, BDKRB1, CDC25C, BUB1, GPRIN1,
KIF4A, CXCL8, NUF2, DTL, PBK, PDLIM4, CALR, ERCC6L, RELL2, UBE2T, ORC1, TTK, SACK1D, RAD51, AC098614.2, IER3, HASPIN, LPXN, UBE2C, CENPO, DBF4, PSMD2, MND1, CES5A, RND3,
RRM2, RAD54L, HMMR, LMNB2, KIFC1, SACK1G, DEPDC1, MSANTD3, CIP2A, DDIAS, CDCA8, CENPA, HJURP, SHCBP1, BEX1, KIF2C, ATAD2, CCNB2, TEDC2, DIAPH3, POU2F2, CDCA4, RIBC2, LIMK1, GINS2,
FBXO5, NCAPG, ZWINT, ANLN, KIF11, INHBA, KIF15, ADAM19, AC073135.3, TPX2, PIMREG, TNFRSF12A, PLK4, CALCA, B3GALNT2P1, HSPH1, COXFA4L3, COL7A1, NEK2, BLM, NEIL3, EME1, MCM4, SPAG5, POC1A,
LRRC59, MAD2L1, POLE2, ARHGAP11A, SEMA7A, RMI2, GTSE1, HMSD, STEAP1B, ELFN2, DEPDC1B, TROAP, COL10A1, PRC1, TOMM34, CDC45, CEP55, CERS1, CSE1L, TSR1, PDIA4, KIF14, FANCA, STC1, DLGAP5,
FOXQ1, FOXM1, CEND1, CDCA2, DNER, FEN1, FANCI, AFP, CCNA2, NHLH2, ASF1B, ESPL1, PARPBP, CEACAMP9, PRR11, MANF, NCS1, CENPM, EXO1, MTFR2, RUMY3, PAICS, PHLDA2, ACOD1, TOP2A,
TMEM233, RAD51AP1, SYNJ2, CCNB1, CKS2, STIP1, CKAP4, PFKP, CENPK, MFSD2B, CENPF, TK1, ELOVL4, ADORA2A, F2RL1, TYMS, RP11-312J18.5, AC009237.17, AC009238.7, CENPE, UBE2S, GPR3, HPDL, BRIP1, CNIH3,
PLK1, TARS1, CCT2, PKMYT1, GAPDH, EPHB1, E2F1, NETO2, RACGAP1, MMP14, RPSAP44, TPBG, WNT5A, CDT1, CCNE1, KNSTRN, GS1-184P14.2, MCM2, SLC7A1, POLQ, ETV4, TIMELESS, DNMT1, SYNGR3, MKI67,
HMGA1, GDF15, SPHK1, CD274, AHRR, CCT6A, SYTL5, GJA3, RAI14, PIGW, CTPS1, NR0B1, CLGN, HK1, ECT2, TSGA10IP, VEGFC, MICB, HNRNPC, MEAK7, THAP10, MCM10, SRPK1, HSPA5, PLEKHN1,
GINS1, CDC20, CANT1, IVL, DCLK3, NCAPD2, NUDCD1, PCNA, SNRPFP1, RAN, ZFP69B, ATP2B1, GFPT2, FANCB, HDGF, FHOD3, ODC1, RAD54B, HMGB3, CENPU, PSME2P2, KNL1, SAMD15, HSP90B1, E2F8

Transcription factor: E2F7 (E2F transcription factor 7)
